Organism: Caenorhabditis elegans
Source: Gene Ontology annotations
Aspect: biological process
Evidence codes: IBA biological aspect of ancestor; IEA electronic annotation

Genes annotated directly (1):
- lias-1 (Lipoyl synthase, mitochondrial): involved in, IEA; IBA

GO term: lipoate biosynthetic process
The chemical reactions and pathways resulting in the formation of lipoate, 1,2-dithiolane-3-pentanoate, the anion derived from lipoic acid.
Identifier: GO:0009107
Synonyms: lipoate anabolism; lipoate biosynthesis; lipoate formation; lipoate synthesis; lipoic acid anabolism; lipoic acid biosynthesis
Parent terms: is a fatty acid biosynthetic process; is a lipoate metabolic process; is a sulfur compound biosynthetic process
